# Neurotic Disorders

Organism: Homo sapiens
Source: DisGeNET, all sources
Class: Mental or Behavioral Dysfunction

Score 0.1 to 0.3 (3):
- GPC6 (glypican 6)
- NKAIN2 (sodium/potassium transporting ATPase interacting 2)
- MDGA2 (MAM domain containing glycosylphosphatidylinositol anchor 2)

Score below 0.1, mostly text-mined (4):
- ABO (ABO, alpha 1-3-N-acetylgalactosaminyltransferase and alpha 1-3-galactosyltransferase)
- COMT (catechol-O-methyltransferase)
- CRP (C-reactive protein)
- NHS (NHS actin remodeling regulator)

UMLS: C0027932
